maintenance of protein complex location
Mus musculus, Gene Ontology annotations

Any process in which a protein complex is maintained in a location and prevented from moving elsewhere. These include sequestration, stabilization to prevent transport elsewhere and the active retrieval of protein complexes that move away.

Identifier: GO:0098544
Parent terms: is a maintenance of location
Child terms with annotated genes: maintenance of protein complex location in cytoplasm (1)
Aspect: biological process
Evidence codes: IMP mutant phenotype; IPI physical interaction

Genes annotated directly (2):
- Epg5 (ectopic P-granules 5 autophagy tethering factor): acts upstream of or within, IMP PMID:27715390
- Tmem232 (transmembrane protein 232): acts upstream of or within, IMP PMID:37371084; IPI with PR:Q61999 PMID:37371084

Further genes annotated to more specific terms (1):
Tacc3
